Organism: Homo sapiens
Source: miEAA, miRTarBase mature

microRNAs (80):
- hsa-miR-1273h-5p
- hsa-miR-1285-3p
- hsa-miR-145-5p
- hsa-miR-149-3p
- hsa-miR-1827
- hsa-miR-1910-3p
- hsa-miR-196a-3p
- hsa-miR-219b-3p
- hsa-miR-25-3p
- hsa-miR-302f
- hsa-miR-30b-3p
- hsa-miR-30c-1-3p
- hsa-miR-30c-2-3p
- hsa-miR-3187-5p
- hsa-miR-32-5p
- hsa-miR-3609
- hsa-miR-3613-3p
- hsa-miR-363-3p
- hsa-miR-367-3p
- hsa-miR-3672
- hsa-miR-3689a-3p
- hsa-miR-3689b-3p
- hsa-miR-3689c
- hsa-miR-371a-5p
- hsa-miR-371b-5p
- hsa-miR-372-5p
- hsa-miR-373-5p
- hsa-miR-3929
- hsa-miR-4252
- hsa-miR-4325
- hsa-miR-4478
- hsa-miR-4486
- hsa-miR-4649-3p
- hsa-miR-4649-5p
- hsa-miR-4728-5p
- hsa-miR-4793-3p
- hsa-miR-4797-5p
- hsa-miR-485-5p
- hsa-miR-488-3p
- hsa-miR-508-5p
- hsa-miR-5186
- hsa-miR-5189-5p
- hsa-miR-5195-3p
- hsa-miR-548ah-5p
- hsa-miR-5586-3p
- hsa-miR-5690
- hsa-miR-5694
- hsa-miR-612
- hsa-miR-616-5p
- hsa-miR-6511a-5p
- hsa-miR-6512-3p
- hsa-miR-661
- hsa-miR-665
- hsa-miR-6720-5p
- hsa-miR-6729-5p
- hsa-miR-6779-5p
- hsa-miR-6780a-5p
- hsa-miR-6785-5p
- hsa-miR-6788-5p
- hsa-miR-6799-5p
- hsa-miR-6807-5p
- hsa-miR-6808-5p
- hsa-miR-6849-3p
- hsa-miR-6860
- hsa-miR-6864-3p
- hsa-miR-6883-5p
- hsa-miR-6884-5p
- hsa-miR-6893-5p
- hsa-miR-7106-5p
- hsa-miR-7160-5p
- hsa-miR-759
- hsa-miR-766-3p
- hsa-miR-7703
- hsa-miR-873-3p
- hsa-miR-887-5p
- hsa-miR-890
- hsa-miR-92a-3p
- hsa-miR-92b-3p
- hsa-miR-939-3p
- hsa-miR-940

microRNA set: AAED1
